chromosome/plasmid maintenance: normal rate
Saccharomyces cerevisiae S288C, Saccharomyces Genome Database phenotype annotations

The stable maintenance of chromosomes or plasmids.

Genes whose perturbation gives this phenotype (3):
- CHL4 (Chl4p): unspecified, homozygous diploid, dicentric chromosome III unstable and lost at a similar rate as the wildtype control PMID:8243998
- ORC5 (origin recognition complex subunit 5): conditional, classical genetics, permissive temperature (23°C), wildtype rates of gross chromosomal rearrangements (GCRs) using YACs of different size and sequence PMID:12865298; conditional, classical genetics, permissive temperature (23°C), no change in the loss rate for YACs and mitotic loss rate for single ARS plasmids PMID:12865298
- DPB11 (protein kinase activating protein DPB11): conditional, classical genetics, permissive temperature (23°C), no change in the loss rate for YACs and mitotic loss rate for single ARS plasmids PMID:12865298
